felbamate pharmacokinetics pathway
Rattus norvegicus, Rat Genome Database Pathway Ontology annotations

The pathway of processing - absorption, distribution, metabolism or elimination - of felbamate. Genetic variations can result in changes in the availability of the drug.

Identifier: PW:0002390
Parent terms: is a felbamate drug pathway
Evidence codes: ISO sequence orthology

Genes annotated directly (3):
- Aldh3a1 (aldehyde dehydrogenase 3 family, member A1): ISO from SMPDB
- Cyp2e1 (cytochrome P450, family 2, subfamily e, polypeptide 1): ISO from SMPDB
- Cyp3a2 (cytochrome P450, family 3, subfamily a, polypeptide 2): ISO from SMPDB
